# growth factor receptor binding

Organism: Homo sapiens
Source: Harmonizome dataset GO Molecular Function Annotations 2023
Set type: molecular function
Association: gene-molecular function associations from curated gene annotations
Measurement: association by literature curation

Interacting selectively and non-covalently with a growth factor receptor. (Gene Ontology, GO_0070851)

Genes (97):
TNK2 HIP1 FGF9 VEGFA NHERF1 ESM1 SNX2 IL36A AGR2 PDGFRB FGF22 ARF4 ITGA5 IL36B CCDC88A CD300LF IL6 ATXN2 KLB IL2 IL4 TSLP FGF2 SDCBP GRB2
FRS3 FGF4 ITGB3 GRAP SNX4 EREG PIBF1 ERN1 FGF6 CNOT9 TRIP6 GLMN PDGFC FYN IL1RAP BTC IL37 SNX1 FGF19 PTPRJ SHC1 FRS2 ERAP1 CBLC IL12A
IL12B PDGFD SACK1B IL6R IL21 PGF JAK2 FGF20 ADAM17 IL23R FGF16 PYCARD EFEMP1 CSF3 NCSTN FGF3 PLSCR1 IL6ST SRC KL FGF1 IL10 PDGFB LINGO1 IL3
TLR9 FER TGFA TLR5 EGF VEGFD FGF10 IL1R1 FGF5 CNTF IL11 PDGFRA IL9 TIMM50 FGF21 IL12RB1 EPGN ERBB4 IL1B PDGFA PSEN1 SLA

Link: http://amigo.geneontology.org/amigo/term/GO:0070851
